Organism: Homo sapiens
Source: Harmonizome dataset DepMap CRISPR Gene Dependency
Set type: cell line
Association: gene-cell line associations by sensitivity of cell line to gene knockdown
Measurement: relative cell proliferation

Genes (528):
AMPD2, GALNS, ASPDH, ACCS, PTGER1, DNAAF8, ANKRD30B, RNF111, DDAH2, GORASP2, NTHL1, GNA15, PPARG, EDRF1, DUSP3, LHFPL7, TMPRSS7, CHRNA3, ROBO4, CNOT10, RABL6, RDH8, P2RY14, IFI6, EPHA4,
CCDC60, CALHM1, KLK11, RNFT2, TLR7, HSPA4, TGFBR2, OR5M3, MCTP2, LAMA3, OR51V1, CALR3, DOK4, PATJ, AHR, GPAM, HOXB6, KNSTRN, BTC, BPHL, TOPORS, ATP13A4, PTGR1, HS6ST3, SENP2,
ZNF813, ZNF428, ELFN2, RASA3, KRABD1, MTHFSD, PKNOX2, GTF2I, CTNND2, KCNAB3, SNX21, FOCAD, LTB, ZMYM2, ZSWIM6, GPR20, OR13C2, RNF222, KRT35, BICDL1, LY6G5B, TMEM178A, SNAI2, JMY, PCDHB7,
KLF3, SERPINB6, PECR, RASL11A, CDIP1, ZNF609, ZNF587, ZNF394, APTX, GATA2, AK3, OIT3, SPATC1, CCNB2, PPP1R17, CDH1, TOM1L2, COL12A1, SNX3, ITLN2, CORT, KSR1, FYCO1, LRRIQ1, STIP1,
ARNT, ZNF587B, PCDH12, PKDCC, ZNF460, SMAD3, MYH3, ZFAND2A, HP1BP3, NCOR2, ZNF449, CELF1, SDCCAG8, NCDN, ZSCAN22, ZNF75A, ZFYVE16, HDHD2, CCDC14, GPT2, ZNF563, NMRAL1, NPPC, KIDINS220, HUNK,
RRAD, DNMT3A, ZNF121, KCNH7, OR51D1, HIC1, TGM7, C18orf63, GZMA, LIMD1, PSME3IP1, CLEC4G, POMC, NEURL1B, SERPINA12, TRIQK, STEAP1B, CXorf58, STYXL1, DEFA6, ZNF80, PNLIPRP1, SERPING1, CKAP4, JSRP1,
CYGB, EPN3, MYF6, OR4K15, XPR1, FCRL1, KRT78, SFRP5, CALHM2, TTC24, OR5V1, FGF20, F9, IFIT3, GTF3C6, MINDY4, EDNRB, TIMM21, TLE5, GJC3, APH1A, EML3, CFAP69, PCDH15, ZNF696,
ZFP91, ZDHHC11, NUDT15, ZNF260, EEF1E1, PODXL2, PRR4, SUN3, IL4I1, HSD17B13, GLRX2, TBC1D23, CHRNA2, CD1A, PKDREJ, ADAM18, ZNF439, PCDHGB3, ABCA3, RBMS1, ZDHHC7, FAM185A, OR2T6, ZNF589, PTCHD1,
PLA2G1B, ODF1, STK11IP, FLRT2, INHBB, OR2A12, CTBP2, CD8A, TMEM25, MGP, LRRC49, PLA2G12B, PSAPL1, KPNA6, TEAD2, PTP4A2, RCHY1, ZNF205, MUC5B, PILRA, OR51Q1, SP140L, LIX1, NEK1, PEX5,
CFAP184, KRTAP16-1, NLRP7, OR6T1, BCAP31, TARBP1, PTS, CCDC7, HOXA5, LHX9, KANK3, RAI1, FFAR4, CFAP100, OR6C68, DLGAP2, ZCWPW1, ADAMTS6, USP4, IFT46, NAALADL1, ATP9B, AP3D1, UBXN11, SHROOM4,
TMEM106A, PLCD4, WDFY3, ADAMTSL3, C10orf71, CRK, TIGD7, TPPP3, ZNF77, PARD3B, SELENOW, BCL6, PGAP3, DEFB116, ZNF443, GPD1, RAPGEFL1, CD83, BPNT1, DRC2, CCL4, MSGN1, B9D2, CCL13, SLC8A1,
NLRP12, ELF1, LRRC43, SMARCC1, CUX2, PCDH9, RXRA, MPST, IER3IP1, CPNE6, TRPC6, VPS26C, DES, AMELX, TTC7A, ANKRD28, DTWD2, NAGLU, MTCL1, FAM86B2, IER5L, C4BPA, TRIM25, CUL4A, FLYWCH1,
CNOT12, TMEM117, BTBD10, POU3F4, LCN2, LAMTOR1, RSBN1L, RFPL4B, LILRA5, COLGALT1, KRTAP13-4, ZC3H10, MTMR3, SCT, PIP4K2C, DENND5B, LYSMD2, PI16, CARHSP1, HES5, PIWIL4, PBRM1, BTBD16, GLMN, E2F2,
H1-3, TMEM182, SUSD5, ADGRG5, MOG, AGMAT, FBXO48, MAPRE3, ZNF579, LRRC58, FXYD2, FGF11, EHD1, ZNF446, TIMM17A, CYFIP1, PEX13, XIRP1, FDXACB1, C8G, FBXO43, FAM3A, HDHD5, SCEL, ZNF48,
SMPDL3A, SPINK5, CTRB1, CACNG6, MAPK3, SLC23A2, OR2L2, ZNF540, GCNT3, LUZP4, FGD2, OR4D11, C16orf90, JUNB, WNT8B, RGPD4, BMX, GLIPR1L2, PAQR3, GTF2H5, RPS6KC1, PSG4, OR10A4, FN3KRP, FBLN2,
THSD4, NRIP1, ABCC10, SENP1, MYO1F, ARHGEF1, SCRIB, ITGAE, SLC7A7, SLC12A3, APPL2, NADK, OR6S1, LIMK2, P4HA1, ZNF597, CD276, CYREN, SLC30A10, LEMD1, CRYGD, SOWAHB, RANBP3, MFAP2, ADPRS,
PFKM, CDHR4, TRPV2, RDH14, LPAR3, CXCL10, KCTD16, ZNF835, ZBTB4, C5orf15, ZNF324B, COL7A1, SEZ6L, SLC51A, TSACC, LSM14A, ABHD6, TRIM17, TMEM167A, SLC46A2, FAM131C, ASCL4, CLN8, ANKRD50, VAMP7,
ZSCAN18, TBC1D31, CLDN12, VMA21, GRIK3, OR13C3, KMO, BEND3, OR52D1, LMNB1, TNRC6B, KRT75, H3-3B, CISD3, KRTAP1-4, H2BC14, BEND2, AQP8, OAF, PRPSAP1, REG3A, CKAP2, IRX1, PRKCH, GALNT10,
ITPRIP, PCNX3, WDR35, GDF7, NSMCE4A, ARC, SERPIND1, FPR2, PSPN, LPCAT3, ZNF513, THAP6, MYL6, GML, COTL1, KCNN1, PCDH1, BLZF1, HIPK3, SEPTIN11, OR2T12, HBB, REM2, ALDH1A2, MKX,
TAS2R16, SLFN11, PDE1A, SERPINB1, LRRC1, TRIM15, CCL8, ZNF547, CLEC4E, INS, SCX, KREMEN2, PRDM16, RUNDC3A, MNS1, KNG1, CLSTN2, OR1J1, PPFIA2, GJD3, PGBD1, A3GALT2, DRGX, FLRT3, PPM1H,
TDRKH, TMEM71, EFCAB7, RASGRF1, CCDC69, G6PC1, TAS2R1, PEX19, EXOC3L2, KPNA5, SLC44A3, MIX23, HESX1, SIRPB2, BST2, TASOR, EIF5B, TSPYL5, OSBPL2, POT1, NTN3, YIPF1, LYRM2, SYN3, HIP1R,
MORC4, MYADM, ACSS2

Set: PACADD119
Pancreatic Adenocarcinoma cell line (Cancer Dependency Map)
Link: https://depmap.org/portal/cell_line/ACH-001375
